TGF-beta signaling in development
Homo sapiens, Enrichr library BioPlanet 2019

Set type: genes taking part in a curated pathway
Resource: https://tripod.nih.gov/bioplanet/

Genes (26):
- ACVR1 (activin A receptor type 1)
- ACVR1B (activin A receptor type 1B)
- ACVR1C (activin A receptor type 1C)
- ACVR2A (activin A receptor type 2A)
- ACVR2B (activin A receptor type 2B)
- ACVRL1 (activin A receptor like type 1)
- BMP1 (bone morphogenetic protein 1)
- BMPR1A (bone morphogenetic protein receptor type 1A)
- BMPR1B (bone morphogenetic protein receptor type 1B)
- BMPR2 (bone morphogenetic protein receptor type 2)
- CRIPTO (cripto, EGF-CFC family member)
- NODAL (nodal growth differentiation factor)
- SMAD1 (SMAD family member 1)
- SMAD2 (SMAD family member 2)
- SMAD3 (SMAD family member 3)
- SMAD4 (SMAD family member 4)
- SMAD5 (SMAD family member 5)
- SMAD6 (SMAD family member 6)
- SMAD7 (SMAD family member 7)
- SMAD9 (SMAD family member 9)
- SPTBN1 (spectrin beta, non-erythrocytic 1)
- TGFB1 (transforming growth factor beta 1)
- TGFB2 (transforming growth factor beta 2)
- TGFB3 (transforming growth factor beta 3)
- TGFBR1 (transforming growth factor beta receptor 1)
- TGFBR2 (transforming growth factor beta receptor 2)
